Organism: Mus musculus
Source: Alliance of Genome Resources curated wild-type expression
Aspect: anatomical structure

Genes expressed here (1):
- Pde8b (phosphodiesterase 8B): (TS23, RNA in situ) PMID:21267068

Structure: hindlimb digit 2 dermis
Identifier: EMAPA:18114
Parent terms: part of hindlimb digit 2 skin; part of hindlimb digit dermis
